Organism: Homo sapiens
Source: Harmonizome dataset InterPro Predicted Protein Domain Annotations
Set type: protein domain
Association: protein-protein domain associations by sequence similarity to domain signatures
Measurement: association by computational motif search

Genes (11):
- BCL2A1 (BCL2 related protein A1)
- BOK (BCL2 family apoptosis regulator BOK)
- BCL2L14 (BCL2 like 14)
- BCL2 (BCL2 apoptosis regulator)
- BCL2L2 (BCL2 like 2)
- MCL1 (MCL1 apoptosis regulator, BCL2 family member)
- BCL2L10 (BCL2 like 10)
- BCL2L13 (BCL2 like 13)
- BAX (BCL2 associated X, apoptosis regulator)
- BCL2L1 (BCL2 like 1)
- BAK1 (BCL2 antagonist/killer 1)

Gene set: Bcl2-like
Link: https://www.ebi.ac.uk/interpro/entry/IPR002475
